Relations of Saccharomyces cerevisiae TPM2 in curated interaction databases, through Pathway Commons

TPM2 interacts with CCR4 (BioGRID) [PMID 29158339]; GCN1 (IntAct/BioGRID) [PMID 18467557]; NAB2 (BioGRID) [PMID 19840948]; TPM1 (BioGRID) [PMID 18982060].